Gene list: FADD
Organism: Homo sapiens
Source: Harmonizome dataset InterPro Predicted Protein Domain Annotations
Set type: protein domain
Association: protein-protein domain associations by sequence similarity to domain signatures
Measurement: association by computational motif search
Fas (TNFRSF6)-associated via death domain. The protein encoded by this gene is an adaptor molecule that interacts with various cell surface receptors and mediates cell apoptotic signals. Through its C-terminal death domain, this protein can be recruited by TNFRSF6/Fas-receptor, tumor necrosis factor receptor, TNFRSF25, and TNFSF10/TRAIL-receptor, and thus it participates in the death signaling initiated by these receptors. Interaction of this protein with the receptors unmasks the N-terminal effector domain of this protein, which allows it to recruit caspase-8, and thereby activate the cysteine protease cascade. Knockout studies in mice also suggest the importance of this protein in early T cell development. [provided by RefSeq, Jul 2008] (NCBI Entrez Gene Database, 8772)
Link: https://www.ebi.ac.uk/interpro/entry/IPR016729

Genes (1):
- FADD (Fas associated via death domain)
